Compounds and their targets, Probes & Drugs
Organism: Homo sapiens
Each line gives the genes, then the name.

BTK (covalent; biochemical pActivity 7.39; cellular pActivity 7.39) -> PD169887
BTK (covalent; biochemical pActivity 7.4) -> PD137706
BTK (covalent; biochemical pActivity 7.41) -> PD225135
BTK (covalent; biochemical pActivity 7.41; cellular pActivity 7.41) -> PD224851
BTK (covalent; biochemical pActivity 7.42; cellular pActivity 7.42) -> PD235465
BTK (covalent; biochemical pActivity 7.44) -> PD139108
BTK (covalent; biochemical pActivity 7.47; cellular pActivity 7.47) -> PD137225
BTK (covalent; biochemical pActivity 7.47; cellular pActivity 7.47) -> PD169868
BTK (covalent; biochemical pActivity 7.49) -> PD137703
BTK (covalent; biochemical pActivity 7.49) -> PD225071
BTK (covalent; biochemical pActivity 7.49; cellular pActivity 7.5) -> PD137230
BTK (covalent; biochemical pActivity 7.49; cellular pActivity 7.5) -> PD235258
BTK (covalent; biochemical pActivity 7.51) -> PD136930
BTK (covalent; biochemical pActivity 7.51) -> PD137113
BTK (covalent; biochemical pActivity 7.51) -> PD137114
BTK (covalent; biochemical pActivity 7.53; cellular pActivity 7.54) -> PD224885
BTK (covalent; biochemical pActivity 7.54; cellular pActivity 6.0) -> PD137984
BTK (covalent; biochemical pActivity 7.55; cellular pActivity 7.76) -> PD234705
BTK (covalent; biochemical pActivity 7.56; cellular pActivity 7.56) -> PD234740
BTK (covalent; biochemical pActivity 7.57) -> PD224473
BTK (covalent; biochemical pActivity 7.58) -> PD235088
BTK (covalent; biochemical pActivity 7.58; cellular pActivity 6.7) -> PD137970
BTK (covalent; biochemical pActivity 7.6) -> PD137701
BTK (covalent; biochemical pActivity 7.62) -> PD138736
BTK (covalent; biochemical pActivity 7.63) -> PD235110
BTK (covalent; biochemical pActivity 7.64) -> PD169905
BTK (covalent; biochemical pActivity 7.64; cellular pActivity 7.07) -> PD128705
BTK (covalent; biochemical pActivity 7.64; cellular pActivity 7.64) -> PD224939
BTK (covalent; biochemical pActivity 7.65; cellular pActivity 7.65) -> PD224879
BTK (covalent; biochemical pActivity 7.65; cellular pActivity 7.65) -> PD224923
BTK (covalent; biochemical pActivity 7.65; cellular pActivity 7.65) -> PD234744
BTK (covalent; biochemical pActivity 7.66) -> PD138970
BTK (covalent; biochemical pActivity 7.68; cellular pActivity 7.68) -> PD137205
BTK (covalent; biochemical pActivity 7.7) -> PD128433
BTK (covalent; biochemical pActivity 7.72; cellular pActivity 7.72) -> PD137213
BTK (covalent; biochemical pActivity 7.72; cellular pActivity 7.72) -> PD224860
BTK (covalent; biochemical pActivity 7.73; cellular pActivity 7.73) -> PD224911
BTK (covalent; biochemical pActivity 7.74) -> PD169912
BTK (covalent; biochemical pActivity 7.74; cellular pActivity 7.74) -> PD224875
BTK (covalent; biochemical pActivity 7.74; cellular pActivity 7.74) -> PD224877
